Organism: Mus musculus
Source: miEAA, GO Annotations indirect mature

microRNAs (12):
mmu-miR-301b-3p, mmu-miR-29a-3p, mmu-miR-149-5p, mmu-miR-15a-5p, mmu-miR-425-5p, mmu-miR-324-3p, mmu-miR-7b-5p, mmu-miR-9-5p, mmu-miR-124-5p, mmu-miR-201-5p, mmu-let-7b-5p, mmu-miR-26a-5p

microRNA set: fatty acid binding (GO:0005504)
